Term: tuberous sclerosis
Species: Homo sapiens
Database: DISEASES (Jensen lab), knowledge channel; confidence from 1 to 5
Description: A hamartoma syndrome that is characterized by the growth of numerous noncancerous tumors in many parts of the body.
Identifier: DOID:13515
Synonyms: adenoma sebaceum; Bourneville's Disease; Bourneville's Syndrome; Bourneville disease; Bourneville phacomatosis; Bourneville phakomatosis
Parent terms: is a autosomal dominant disease; is a hamartoma syndrome; is a Multiple Primary Neoplasms; is a Nervous System Heredodegenerative Disorders; is a Neurocutaneous Syndromes; is a Malformations of Cortical Development, Group I; is a Hereditary Neoplastic Syndromes

Genes annotated directly (2):
- TSC1 (TSC complex subunit 1): confidence 5, MedlinePlus
- TSC2 (TSC complex subunit 2): confidence 5, MedlinePlus
